Gene set: IKBKB
Organism: Homo sapiens
Source: Harmonizome dataset KEA Substrates of Kinases
Set type: kinase
Association: substrate-kinase associations from low-throughput or high-throughput phosphoproteomics data
Measurement: association by data aggregation
inhibitor of kappa light polypeptide gene enhancer in B-cells, kinase beta. The protein encoded by this gene phosphorylates the inhibitor in the inhibitor/NF-kappa-B complex, causing dissociation of the inhibitor and activation of NF-kappa-B. The encoded protein itself is found in a complex of proteins. Several transcript variants, some protein-coding and some not, have been found for this gene. [provided by RefSeq, Sep 2011] (NCBI Entrez Gene Database, 3551)
Link: http://www.ncbi.nlm.nih.gov/gene/3551

Genes (30):
BBC3 BCL10 CDKN2A CYLD DOK1 EIF2AK2 FOS FOXO3 IKBKB IKBKG IRF3 IRF5 IRS1 MAP3K14 MAP3K7 MAP3K8 NCOA3 NFKB1 NFKBIA NFKBIB PRKCQ REL RELA RELB RPS3
SNAP23 TIMM50 TP63 TSC1 ZC3H12A
